# SMITH-MCCORT DYSPLASIA 1

Organism: Homo sapiens
Source: DisGeNET, all sources
Class: Disease or Syndrome

Score 0.3 or more (1):
- DYM (dymeclin)

Score below 0.1, mostly text-mined (61):
SRF, TNF, KLF4, ACTB, MGP, PTEN, TAGLN, TGFB1, MYOCD, MIR143, MIR21, AGT, APP, BMP2, KLF5, CALD1, RUNX2, RUNX1T1, CDR1, AKR1C4, COL15A1, CRABP2, CRK, MAPK14, CSF3,
VCAN, ELN, GATA6, HGF, IRF8, IFNG, RBPJ, IL1B, IL10, IRF4, MEOX1, MYH11, NOTCH1, PGR, PIN1, MAPK1, SPP1, TCF21, THBD, AIMP2, KL, GRAP2, WTAP, AHSA1, LMOD1,
RNF19A, POLDIP2, TLR9, ADAMTS9, RAB33B, MYADM, OLFM2, PODN, MIR182, MIR197, MIR23B

UMLS: C3888088
